Organism: Mus musculus
Source: Enrichr library TargetScan microRNA 2017
Set type: predicted targets of a microRNA
Resource: http://www.targetscan.org/

Genes (1861):
A1cf, Aarsd1, Abca1, Abca13, Abca5, Abcb5, Abcb9, Abcc12, Abcc4, Dcc, Abcc9, Abcd2, Abhd17c, Abl2, Acaca, Acad8, Aco1, Acp3, Acsl4, Actn1, Adam22, Adam28, Adamts15, Adamts19, Adamts2,
Adamts5, Adamts6, Adamts9, Adamtsl3, Adarb1, Adcy1, Adcy6, Adcyap1, Adgrg6, Adgrl3, Adipor1, Adipor2, Adra2c, Adrb1, ADSS, Aebp2, Afdn, Aff1, Aff2, Aff4, Afg2b, Afp, Aftph, Agap2, Agbl2,
Agfg1, Ago4, Agpat5, Agps, Agtr2, Ahi1, Aicda, Aif1, Aif1l, Ak4, Akap11, Akt1s1, Alcam, Aldh18a1, Alg2, Alkal2, Alkbh8, Ammecr1, Ampd2, Angptl4, Ank2, Ank3, Ankle2, Ankrd22, Ankrd33b,
Ankrd50, Ankrd52, Ankrd55, Anks1b, Ano3, Ano4, Ano5, Antxr1, Antxr2, Anxa9, Ap1g1, Ap3m2, Ap4e1, Apbb2, APCDD1L, Api5, Apold1, Appl1, Aptx, Aqp2, Arb2a, Arf3, Arhgap20, Arhgap26, Arhgap29,
Arhgap31, Arhgap32, Arhgap42, Arhgap5, Arhgef12, Arhgef26, Arhgef37, Arid1a, Arih1, Arl10, Arl3, Armc5, Arrb1, Asb1, Asb11, Ascc3, Ascl1, Ash1l, Astn1, Asxl1, Asxl2, Atad1, Atat1, Atcay, Atf7,
Atg12, Atg16l1, Atosb, Atp10d, Atp12a, Atp13a3, Atp1a2, Atp23, Atp2b4, Atp6v1a, Atp6v1c2, Atp8a1, Atp8a2, Atp8b1, Atp8b2, Atp9a, Atrx, Atxn1l, Atxn3, Atxn7, Atxn7l3, Atxn7l3b, Axl, B3galt1, B3gnt5,
B4galt6, BAGE2, BAGE3, BAGE4, BAGE5, Bahcc1, Bahd1, Bcat1, Bcl11b, Bcl2, Bcl9, Bcorl1, Bdh2, Bdnf, Bdp1, Bend4, Bicral, Bik, Bloc1s5, Bmp3, Bmper, Boll, Bpnt2, Brms1l, Btbd7,
Btc, Btn1a1, BTN2A1, Bub3, C10ORF113, C10ORF76, C14ORF37, C15ORF41, C15ORF61, C17ORF100, C17ORF107, C18ORF63, C1ORF116, C2cd4c, C2ORF69, C2ORF71, C2ORF73, C3ORF38, C3ORF62, C5ORF22, C5ORF24, C5ORF47, C5ORF63, C6ORF120, C7ORF43,
C8ORF34, C8ORF44, C8ORF86, C9ORF3, C9ORF40, C9ORF47, C9ORF66, Ca12, Ca5b, Cab39, Cables2, Cacna1e, Cadm1, Cadm2, Calcrl, Calm1, Calr, Calu, Camkk2, Caml, Camta1, Capn6, Capstert, Capza2, Carns1,
CASC10, Casp2, Casp6, Catspere1, Cav3, Cbl, Cbll1, Cbx1, Cbx3, Cbx5, Ccbe1, Ccdc186, Ccdc28a, Ccdc50, Ccdc6, Ccdc71l, Ccdc87, Ccer1, CCL13, Ccl2, Ccl22, Ccn4, Ccnc, Ccng2, Ccnj,
Ccnl2, Ccpg1, Ccr5, Cd6, Cd80, Cd84, Cd93, Cdc14a, Cdc23, Cdc42bpa, Cdc42se2, Cdcp1, Cdh13, Cdh6, Cdk1, Cdk18, Cdk5r2, Cdk9, Cdkl2, Cds1, Cds2, Cebpg, Celf1, Celf2, Celsr3,
Cemip, Cep85l, Cers5, Cers6, Cfap57, Cfl2, Cggbp1, Cgnl1, Chchd2l2, Chchd7, Chd7, Chic1, Chm, Chml, Chmp1b, Chmp5, Chn2, CHRFAM7A, Chrna2, Chrna4, Chrna7, Chsy3, Cic, Cipc, Cisd2,
Clcn5, Cldn12, Clec4d, Clic6, CLLU1, Clspn, Cmc4, Cmpk1, Cmtm4, Cmtm6, Cmtm8, Cmtr2, Cnksr3, Cnot4, Cnot6, Cnot6l, Cnpy1, Cntln, Cntn4, Coa5, Cobl, Cobll1, Col12a1, Col19a1, Col4a4,
Col5a1, Col6a5, Col8a2, Copb2, Coro2b, Cox14, Cpeb4, Cped1, Cplx2, Cpn2, Cpox, Cps1, Cpsf6, Cpxm2, Creb1, Creb5, Crebbp, Crebl2, Crebzf, Creg2, Crim1, Cripto, Crisp2, Crispld2, Cryaa,
Csk, Csmd3, Csn1s1, Csnk1d, Csnk1g1, Csrnp3, Ctbp1, Ctcfl, Cth, Ctla4, Ctnna1, Ctnnbip1, Cttnbp2nl, Cul2, Cul3, Cul5, Cux2, Cxcl5, Cxcr1, Cxcr6, Cyb5b, Cyb5d1, Cybb, Cybrd1, Ahrr,
Cyp1b1, CYP21A2, Cyp51, Cyria, D130043K22Rik, Dapk1, Dars1, Dazap1, Dbf4, Dbr1, Dcaf12, Dcaf6, Dcaf7, Dcbld2, Dclk1, Dcp1a, Dcp2, Dcun1d4, Dcx, Ddx47, Dele1, Dennd1b, Dennd2c, Denr, Depdc1a,
Derl1, Desi1, Dffb, Dgat2, Dgcr2, Dgkb, Dhrs11, Dido1, Dlc1, Dlg1, Dlx2, Dmxl2, Dnajc13, Dnajc14, Dnajc6, Dnal1, Dnmt3b, Dock9, Dok4, Dok6, Dph5, Dpp6, Dpt, Dpy19l3, Dpyd,
Drp2, Dpysl3, Dram2, Drc8, Drd1, Dsg1a, Dstyk, Dtl, Dtna, Dtx4, Dusp15, Dusp4, Dusp5, Dyrk1a, Dzip1, Dzip1l, Echdc1, Ecscr, Ect2l, Edem1, Edil3, Edn2, Eea1, Eef1d, Eeig2,
Efcab3, Efhc2, Efnb2, Egf, Egflam, Egr3, Ehf, Eif1ax, Eif2b1, Eif4b, Eif4e, Eif5, Eipr1, Elavl2, Elf3, Ell, Ell2, Elmo1, Elovl4, Elovl6, Elovl7, Eml1, Eml4, Enah, Enam,
Engase, Ensa, Ep300, Hlf, Epb41l1, Epgn, Epha5, Epm2a, Epm2aip1, Epn2, Eps15, Eps8, Eqtn, Erbb2, Erbb4, Erbin, Erg, Erlec1, Ermap, Ermn, Ermp1, Ero1b, Errfi1, Esm1, Esr1,
Etf1, Etfrf1, Etv3l, Etv6, Evi2b, Exoc2, Exph5, F2r, Fads2, Fam107b, Fam117a, Fam117b, Fam120a, Fam120aos, FAM133A, Fam149b, Fam199x, Fam20b, Fam216b, Fam53b, Fam81a, Fasl, Fate1, Faxc, Fbrs,
Fbxl20, Fbxl7, Fbxo32, Fbxo33, Fbxo48, Fcho2, Fchsd1, Fcrl5, Fcrl1, Fermt1, Fgd4, Fgf12, Fhip2b, Fhl1, Fhl5, Fibin, Fkbp10, Fkbp5, Fli1, Flvcr1, Flvcr2, Fmnl2, Fndc1, Foxi2, Foxk2,
Foxn3, Foxp4, Foxr2, Frem2, Fsd1l, Fstl1, Fstl5, Fuom, Fut1, Fut4, Fut8, Fut9, Fyco1, Fyttd1, Fzd3, Fzd4, Fzd5, G6pc2, Gabpa, Gabra1, Gabra2, Gabra4, Gabrb2, Gabrr1, Gad1,
Gadl1, Galm, Galnt1, Galnt13, Galntl6, Gata4, Gata6, Gatad2b, Gcdh, Gcg, Gcnt1, Gcsh, Gdap2, Rgs16, Gdf11, Gdf6, Gdnf, Gfi1, Gfod1, Gfpt1, Gfra1, Ghsr, Gimap8, Gja1, Glg1,
Gli2, Glipr2, Glra2, Glra3, Glud1, Glul, Gm13377, Gm14569, Gmds, Gna12, Gna13, Gna14, Gnat1, Gng12, Gng3, Gng4, Gnl3l, Golph3l, Gpat3, Gpat4, Gpbp1, Gpbp1l1, Gpcpd1, Gpd2, Gpr137c,
Gpr160, Gpr180, Gpr19, Gpr26, Gpr4, Gpr85, Gpr88, Gpsm2, Gpt2, Gramd1c, Gramd2a, Gramd4, Grb2, Grem1, Gria4, Grin2b, Grin3a, Grip1, Grm6, Grm7, Grpr, Grsf1, Grwd1, Gsk3b, Gtf2f2,
Gtf3c3, Gtf3c4, Gtpbp10, Guf1, Gxylt1, Gzmk, H6pd, Habp4, Hacd3, Hao1, Hao2, Haus2, Havcr1, Hdac2, Hdhd2, Hdlbp, Hdx, Helz, Hemk1, Herc4, Hexim1, Hey2, Hic2, HIST2H2BF, Hmga2,
Hmgb1, Hmgb2, Hmgxb4, HMHB1, Hnrnpa0, Hnrnpa2b1, Hnrnpm, Hnrnpul2, Cpd, Hook1, Hook3, Hoxa1, Hoxb8, Hp1bp3, Hprt1, Hps1, Hps5, Hpse2, Hr, Hs6st2, Hs6st3, Hsbp1, Hsf5, Hspb6, Htr2c,
Htt, Hunk, Hycc1, Hycc2, Ica1l, Icmt, Idh3a, Ifitm10, Ift70b, Igf1r, Igf2bp1, Igfbp3, Igfbp4, Igfbp5, Igsf11, Ikzf1, Ikzf2, Ikzf4, Il10, Il15ra, Il17ra, Il17rd, Il22ra2, Ildr2, Impact,
Ing5, Inka2, Ino80d, Inpp4a, Insm2, Ints13, Ipcef1, Ipmk, Ipo9, Ippk, Iqce, Iqsec1, Irag1, Irag2, Irak1, Irf2bp2, Irf4, Irf6, Irgq, Isca2, Ist1, Itch, Itga3, Itgav, Itgb7,
Bri3, Itpkb, Itprid2, Jade1, Jak2, Jarid2, Jchain, Jmjd6, Jph4, Kalrn, Kat6b, Katnal1, Kbtbd2, Kcnc1, Kcnc2, Kcnj12, Kcnj14, Kcnma1, Kcnn3, Kcnq3, Kcns2, Kcnt2, Kctd16, Kctd7, Kctd9,
Kdm3a, Kdm5a, Kdm6b, Kdm7a, Kdr, Kdsr, Kera, Khdrbs1, Khk, Khnyn, KIAA0368, KIAA0408, KIAA1211, KIAA1958, Kif13a, Kif13b, Kif14, Kif1b, Kif24, Kif2a, Kif3b, Kif5c, Klf1, Klf12, Klf13,
Klf5, Klf8, Klf9, Klhdc10, Klhl12, Klhl23, Klhl28, Klhl31, Klhl4, Klhl5, Kmo, Kmt5b, Kpna3, Kras, Krcc1, Krr1, Krt34, Krt80, Ky, L3mbtl4, LAMB4, Lamc1, Lamc2, Lancl3, Larp4,
Lats2, Lcor, Lcp2, Lekr1, Leo1, Letm1, Lgalsl, Lgi2, Lifr, Limd1, Limd2, Limk2, Lims1, LIMS3, LIMS4, Lin28b, Lipg, Lmcd1, Lmo2, Lmtk2, Lmx1a, Lpar5, Lpgat1, Lpp, Lrch1,
Lrit3, Lrp12, Lrp4, Lrp6, Lrp8, Lrrc19, Lrrc31, Lrrc51, Lrrc8b, Lrrc8c, Lrrtm3, Lsamp, Lsm14a, Lsm14b, Lsmem2, Ltn1, Luc7l, Lurap1l, Lypd6, Lysmd1, Lztfl1, Macc1, Maea, Mageb10-ps, Magef1,
Mal2, Map9, Mapk1, Mapk10, Mapk1ip1l, Mapk4, Mapre1, Mapt, Marchf1, Marchf6, Marcks, Masp1, Masp2, Matn3, Matr3, Mbd4, Mbip, Mbnl2, Mbnl3, Mboat2, Mbtps2, Mccc2, Mcoln3, Mctp2, Mdfic,
Mdga1, Mdga2, Med12l, Med13, Mef2d, Melk, Mertk, Hgf, Metap1, Mex3a, Mex3c, Mfap2, Mfap3l, Mfsd1, Mfsd8, Mga, Mib1, Mical2, Mical3, Mid2, Midn, Mief1, Mims1, Mims2, Mindy2,
Minpp1, Mipol1, Mitf, Mkln1, Mlf2, Mlh3, Mllt10, Mmgt1, Mme, Mmp16, Mobp, Mon2, Morc3, Mpzl2, Mras, Mrps6, Mrtfb, Ms4a1, Ms4a13, Msantd4, Msl1, Msl2, Msl3, Msx2, Mtcl3,
Mtdh, Mterf2, Mthfr, Mtm1, Mtmr12, Mtmr14, Mtmr2, Mtmr7, Mtmr9, Mtr, Mturn, Muc20, Mxi1, Myct1, Myl12a, Mylip, Mylk3, Myo1c, Myo5a, Myo5b, Myo6, Mypn, Mysm1, Naa15, Naa30,
Naa40, Nabp1, Nacc1, Nadk, Nalcn, Nap1l1, Nap1l2, Nap1l4, Napg, Nat8l, Nbea, Ncapd3, Ncaph, Nceh1, Ncoa1, Ndrg3, Ndrg4, Nebl, Nedd4, Negr1, Neil3, Nek1, Neo1, Net1, Neto1,
Neurog2, Nfasc, Nfia, Nfib, Nfix, Nfyb, Nfyc, Nherf1, Nhlh2, Nhlrc2, Nhs, Nid1, Nipa1, Nipal3, Nipbl, Nipsnap3b, Nkd1, Nkx2-4, Nln, Nlrp1a, Nmd3, Nmnat2, Nmrk2, Nmt1, Nmu,
Nol6, Nos1ap, Npas2, Npas3, Npr3, Npy1r, Nr3c1, Nr5a2, Nras, Nrcam, Nrg2, Nrxn1, Nrxn3, Nsd1, Nsd2, Nsd3, Nsl1, Nsun4, Ntn1, Nts, Nub1, Nubpl, Nucks1, Nudt10, Nudt19,
Nudt21, Nufip2, Numb, Nus1, Nxph2, Oard1, Oas1b, Odam, Odf2l, Ogt, Olfml1, Olfml2b, Olig2, Olig3, Onecut2, Opa1, Opcml, Oprk1, Or4n4, Or9q1, Ormdl3, Osbpl11, Osbpl1a, Osgin2, Oxsr1,
Pafah1b1, Paip2b, Pak2, Pakap, Pals1, Panx3, Papolb, Papolg, Pappa, Parm1, Parp11, Parp12, Parp8, Parva, Pate4, Patj, Pax6, Pax9, Pbld1, PBOV1, Pcca, Pcdh11x, PCDH11Y, Pcdh15, Pcdhb6,
Pcgf5, Pclo, Pdcd6ip, Pde11a, Pde1c, Pde4a, Pde6a, Pdgfa, Pdgfra, Pdha2, Pdik1l, Pdk1, Pdk3, Pds5a, Peak1, Peg3, Peli1, Peli2, Per2, Pes1, Pex5l, Pex7, Pfkfb3, Pgap1, Pggt1b,
Pgr, Phactr2, Phc2, Phc3, Phf14, Phf20l1, Phip, Phtf2, Phyhipl, Pigh, Pik3c2a, Pik3r1, Pip4k2a, Pitpnm3, Pja1, Pkdrej, Pkhd1, Pkn2, Pknox1, Pla2g3, Pla2g4e, Pla2g4f, Plaa, Plaat5, Plac8,
Plag1, Plcb3, Plcl1, Plekhh2, Plekhh3, Plekhs1, Plpp3, Plrg1, Pls1, Plxna1, Plxna2, Plxna4, Pmepa1, Pml, Pnldc1, Pnpla5, Poc1b, Podxl, Polr1d, Polr1f, Polr3g, Polr3h, Pom121, POM121C, Pot1a,
Pou2af1, Pou2f1, Ppat, Ppef1, Ppfia4, Ppip5k2, Ppm1a, Ppm1b, Ppm1e, Ppm1h, Ppp1r17, Ppp1r2, Ppp1r9b, Ppp2r1b, Ppp2r2b, Ppp2r5c, Ppp3cb, Ppp6r3, Ppt1, Prdm6, Prdm9, Mbp, Prickle1, Primpol, Prkaa2,
Prkcb, Prkce, Prkcg, Prkn, Prom1, Proser1, Prpf38b, Prpf40a, Prpf4b, Prpsap2, Prr5l, Prrg4, Prrx2, Prss45, Prss50, Prtg, Prx, Psip1, Psma1, Psmb2, Ptar1, Ptbp3, Ptch1, Pten, Ptger3,
Ptger4, Ptgfr, Ptgfrn, Ptgr3, Ptgs2, Pthlh, Ptp4a1, Ptp4a2, Ptprj, Ptprt, Pttg1ip, Ptx3, Pum2, Pura, Purb, Pus7, Pusl1, Pwwp2a, Pxdn, Pxmp2, Pxmp4, Pycr3, Qki, Qser1, Qtrt2,
Rab10, Rab11a, Rab11fip2, Rab22a, Rab27b, Rab36, Rab39b, Rab3b, Rab40b, Rab6a, Rab8b, Rabep1, Rabgef1, Rac1, Rad51d, Rad54b, Rad9a, Rae1, Rag1, Rai14, Ralgps2, Ramp1, Ranbp10, Rap2b, Rapgef3,
Rapgef6, Raph1, Rasgef1a, Rasgrp1, Rasl12, Rassf5, Rbbp5, Rbfox1, Rbm15b, Rbm18, Rbm19, Rbm20, Rbm27, Rbm39, Rbm41, Rbm8a, Rbms2, Rbms3, Rbmx, Rbmx2, Rc3h1, Rcc1, Reep3, Reg4, Rerg,
Rest, Rfx4, Rfx7, Rgs10, Rgs13, Rgs4, Rhou, Ric8b, Rida, Rimbp2, Rimkla, Rims1, Rims3, Rin2, Rlim, Rmdn2, Rnaseh1, Rnd2, Rnf103, Rnf138, Rnf139, Rnf14, Rnf144a, Rnf150, Rnf169,
Rnf170, Rnf182, Rnf2, Rnf222, Rpa1, Rpgrip1l, Rpl15, Rprd2, Rprml, Rps6ka2, Rps6ka3, Rps6ka5, Rps6kb1, Rps6kc1, Rreb1, Rs1, Rsbn1, Rspo4, Rtl3, Rufy2, Rundc3a, Rybp, Samd4, Samd5, Samsn1,
Samtor, Sap30l, Sar1b, Sash3, Sav1, Saxo2, Saxo6, Sbno1, Sc5d, Scaf1, Scai, Scamp1, Scamp5, Cd36, Scd1, SCD5, Sclt1, Scml4, Scn2b, Scn3b, Scn4a, Scn4b, Scn7a, Scrn1, Scyl2,
Sdhaf1, Sdr16c5, Sdr42e1, Sec14l3, Sec22b, Sec24b, Sec61a2, Selenoi, Sema3e, Sema5a, Sema6d, Senp2, Septin7, Serbp1, Serf2, Serpina5, SERPINB1, Serpinb11, Serpinb5, Set, Setd7, Setdb2, Sez6l, Sfmbt2, Sgcd,
Sgip1, Sgms1, Sgpl1, Sgpp1, Sgsm2, Sh2d4a, Sh2d5, Sh3bgrl, Sh3bgrl2, Sh3bp4, Sh3bp5, Sh3d19, Sh3kbp1, Sh3tc2, Shc4, Shisa3, Shisal1, Shroom2, Sike1, Sipa1l3, Six4, Slamf8, Slc10a2, Slc12a3, Slc13a3,
Slc17a6, Slc17a7, Slc17a8, Slc18a2, Slc19a2, Slc1a2, Slc1a3, Slc1a4, Slc20a1, Slc22a15, Slc22a8, Slc23a1, Slc23a3, Slc24a3, Slc24a4, Gda, Slc25a31, Slc25a32, Slc25a44, Slc26a2, Slc30a8, Slc31a1, Slc33a1, Slc35d1, Slc35e2,
Slc35f1, Slc39a7, Slc46a1, Slc4a10, Slc4a4, Slc5a12, Slc5a3, Slc5a8, Slc66a2, Slc6a14, Slc7a11, Slc7a1, Slc7a2, Slc7a6, Slc7a6os, Slc9a5, Slco2b1, Slit3, Slitrk4, Slitrk5, Slitrk6, Slmap, Slu7, Smad7, Smarcc1, Smarce1,
Smc1a, Smc1b, Smchd1, Smg1, Smim14, Smurf1, Snip1, Sntb1, Sntn, Snw1, Snx1, Snx30, Sobp, Son, Sorbs1, Sorbs2, Sorl1, Sost, Sox12, Sox6, Sox8, Sp3, Sp4, Sp7, Spata6,
Spata6l, Spats2l, Spcs3, Specc1, Spg7, Spidr, Spin1, Spock1, Spock2, Spop, Spopl, Sprr4, Sptlc2, Srp14, Srsf1, Srsf7, Sst, Ssx2ip, St3gal4, St6gal2, St6galnac3, St7l, St8sia1, St8sia2, St8sia4,
Stard13, Stat5a, Stim2, Stk17b, Stk26, Stk32b, Stk35, Stk38l, Stk4, Stmn1, Stmn3, Stn1, Stom, Strbp, Strn, Stx17, Stx1a, Stx5a, Stx6, Stx7, Stxbp3, Stxbp5, Stxbp5l, Sufu, Sulf1,
Susd6, Sv2b, Swap70, Swsap1, Sync, Synj1, Synj2bp, Sypl2, Syt1, Syt16, Syt4, Tab2, Tacc1, Taf5l, Taf7l, Tafa5, Tanc1, Tanc2, Taok1, Tapbpl, Tapt1, Tbc1d24, Tbc1d4, Tbc1d8b, Tbkbp1,
Tbl1xr1, Tbrg4, Tbx15, Tbx2, Tcaf1, Tcerg1l, Tcf19, Tcf4, Tcp11l2, Tcta, Tdg, Tdrd7, Tdrp, Tecpr2, Tefm, Tenm1, Tent2, Tent5a, Tent5c, Tes, Tet2, Tex22, Tfcp2, Tfr2, Tgfb2,
Tgfbr1, Tgfbr2, Tgfbr3, Them4, Themis, Thrb, Thumpd1, Tia1, Timp3, Tlcd5, TLX1NB, Tm4sf1, Tm9sf3, Tmed7, Tmem106b, Tmem120b, Tmem131, Tmem139, Tmem161b, Tmem164, Tmem167, Tmem168, Tmem177, Tmem182, Tmem200a,
Tmem215, Tmem218, Tmem220, Tmem232, Tmem236, Tmem237, Tmem255a, Tmem33, Tmem35a, Tmem37, Tmem50b, Tmem64, Tmem74, Tmigd1, Tmod2, Tmod3, Tmprss11a, Tmprss11b, Tmprss2, Tmtc1, Tmx1, Tnfaip1, Tnfrsf11b, Tnfrsf13c, Tnfrsf9,
Tnfsf14, Tnks, Tnpo1, Tnpo2, Tnrc18, Tob1, Tomm20, Tomm34, Tor1aip2, Tor2a, Tor4a, Tpbg, Tpd52, TPD52L3, Tpm1, Tpm3, Traf4, Tram1, Trdn, Trhde, Trim2, Trim24, Trim32, Trim33, Trim44,
Trim56, Trim68, Trim9, Triobp, Triqk, Trmt1l, Trmt2b, Trmt6, Trmt9b, Trpc5, Trpv6, Trrap, Tspyl1, Ttc19, Ttc3, Ttc32, Ttc33, Ttc4, Ttc9, Ttll5, Ttn, Ttyh3, Tusc3, Txlng, Txnl4a,
Txnrd3, Tyw5, U2surp, Uba3, Uba5, Ubash3b, Ube2d4, Ube2j1, Ube2j2, Ube2k, Ube2q2, Ube3a, Ubn1, Ubr3, Ubr4, Ubr5, Ubr7, Uck2, Ugt8a, Unc13c, Unc5c, Unc5d, Unc80, Ush2a, Uso1,
Usp1, Usp24, Usp33, Usp44, Uty, Uvrag, Vamp7, Vangl1, Vangl2, Vapb, Vash2, Vcpip1, VDAC1P5, Vgll3, Vhl, Virma, Vma21, Vps13a, Vps35, Vps36, Vps37c, Vps39, Vsig4, Vsir, Vstm2b,
Vta1, Vtcn1, Vti1a, Vwa3b, Wasl, Wdfy3, Wdhd1, Wdr1, Wdr17, Wdr33, Wdr82, Wipf3, Wnk1, Wnk3, Wnt3a, Wwc2, Wwox, Xiap, Xirp1, Xk, Xkr4, Xkr8, Xpo4, Xpr1, Xrcc6,
Xylt1, Yaf2, Ybx1, Yipf5, Ylpm1, Yme1l1, Ypel1, Ythdf3, Ywhag, Zbtb1, Zbtb2, Zbtb24, Zbtb4, Zbtb40, Zbtb41, Zbtb44, Zbtb6, Zbtb8b, Zbtb9, Zc2hc1a, Zc3h14, Zc3h15, Zc3h4, Zcchc10, Zcchc24,
Zdhhc15, Zdhhc2, Zdhhc21, Zdhhc23, Zdhhc3, Zdhhc5, Zeb1, Zeb2, Zfand4, Zfand6, Zfc3h1, Zfp106, Zfp112, Zfp148, Zfp207, Zfp24, Pex1, Zfp281, Zfp287, Zfp326, Zfp341, Zfp367, Zfp418, Zfp423, Zfp512,
Zfp521, Zfp553, Zfp592, Zfp609, Zfp64, Zfp652, Zfp653, Zfp661, Zfp667, Zfp879, Zfp91, Zfr, Zfx, Zic1, Zic5, Zkscan1, Zkscan3, Zmat3, Zmym2, ZNF154, ZNF233, ZNF236, ZNF25, ZNF292, ZNF449,
ZNF671, ZNF853, Zscan18, Zscan29, Zscan30, Zscan5b, Zxda, Zxdc, Zyg11b, Zzz3

Gene set: mmu-miR-216a
